Organism: Saccharomyces cerevisiae S288C
Source: Gene Ontology annotations
Aspect: cellular component
Evidence codes: IBA biological aspect of ancestor; IDA direct assay; IPI physical interaction

Genes annotated directly (10):
- HST1: part of, IPI PMID:11711434
- RCO1 (Rco1p): part of, IDA PMID:16286008
- HOS1: part of, IPI with SIN3 PMID:22543816; IBA
- RPD3: part of, IDA PMID:8962081
- PHO23 (Pho23p): part of, IDA PMID:12672825
- HDA1: part of, IBA
- SUM1 (Sum1p): part of, IPI PMID:11711434
- RFM1 (Rfm1p): part of, IPI PMID:11711434; IPI with HST1 PMID:12612074
- SNT1 (Snt1p): part of, IDA PMID:11711434
- SAP30 (Sap30p): part of, IBA

Further genes annotated to more specific terms (47):
- ACT1 (actin)
- ARP10 (Arp10p)
- ARP4 (Arp4p)
- ARP6 (Arp6p)
- ASH1 (DNA-binding transcription repressor ASH1)
- BDF1 (chromatin-binding protein BDF1)
- CPR1 (peptidylprolyl isomerase CPR1)
- CTI6 (Cti6p)
- DEP1
- DOT6 (Dot6p)
- EAF3 (Eaf3p)
- ECM5 (Ecm5p)
- FUN19 (Fun19p)
- HAT2 (Hat2p)
- HDA2 (Hda2p)
- HDA3 (Hda3p)
- HOS2
- HOS4 (Hos4p)
- MSI1 (Msi1p)
- RVB1 (RuvB family ATP-dependent DNA helicase pontin)
- RVB2 (RuvB family ATP-dependent DNA helicase reptin)
- RXT2 (Rxt2p)
- RXT3 (Rxt3p)
- SDS3 (Sds3p)
- SET3 (histone-binding protein SET3)
- SET4 (Set4p)
- SIF2 (Sif2p)
- SIN3 (transcriptional regulator SIN3)
- SNT2 (DNA-binding E3 ubiquitin-protein ligase SNT2)
- STB1 (Stb1p)
- STB2 (Stb2p)
- STB6 (Stb6p)
- SWC3 (Swc3p)
- SWC4 (Swc4p)
- SWC5 (Swc5p)
- SWC7 (Swc7p)
- SWR1 (chromatin-remodeling protein SWR1)
- TOD6 (Tod6p)
- TOS4 (Tos4p)
- UME1 (Ume1p)
- UME6 (DNA-binding transcriptional regulator UME6)
- VPS71 (Vps71p)
- VPS72 (Vps72p)
- WTM1 (transcriptional modulator)
- WTM2 (transcriptional modulator)
- YAF9 (YEATS domain-containing protein YAF9)
- YOR338W (uncharacterized protein)

GO term: histone deacetylase complex
A protein complex that possesses histone deacetylase activity.
Identifier: GO:0000118
Synonyms: HDAC complex
Parent terms: is a nuclear protein-containing complex; is a catalytic complex; part of nucleoplasm
Child terms with annotated genes: Swr1 complex (15); Set3 complex (8); Rpd3L-Expanded complex (26); Snt2C complex (3); Sin3-type complex (21); HDA1 complex (3)
